CL-403013
Homo sapiens, Probes & Drugs

Targets (6):
- ALDH1A1 (aldehyde dehydrogenase 1 family member A1): biochemical pActivity 4.55
- TSHR (thyroid stimulating hormone receptor): biochemical pActivity 5.1
- KDM4E (lysine demethylase 4E): biochemical pActivity 4.55
- HPGD (15-hydroxyprostaglandin dehydrogenase): biochemical pActivity 4.55
- AMPC: biochemical pActivity 5.2
- HSD17B10 (hydroxysteroid 17-beta dehydrogenase 10): biochemical pActivity 4.6
